ZNF263 (zinc finger protein 263)
Homo sapiens, ChEA3 tissue library, colon

Content: genes co-expressed with the factor in samples of this tissue

Co-expressed genes (300):
CBX8, ZNF184, RRN3, ULBP3, EPOP, ZKSCAN4, RP11-723O4.6, ZNF597, ADNP2, RANBP6, RPS18, HSF2, RTN4R, PALS2, RPL22L1, NKRF, CAMSAP1, PITHD1, SUPV3L1, ZNF473, RPL6, DNA2, RPL26, RPSAP61, TIGD3,
ALKBH2, ZNF77, RPL4, ZSCAN21, RPS19, SIRT1, FOXD1, RPUSD2, TAF4B, RPL32P29, FAM53A, ZBTB11, EEF2, RLF, RP11-728K20.1, RSL1D1, KANSL2, KLHL15, RPS7, H2AC25, TRIT1, RBAK, RPL37A, SMU1, RPS17,
ZNF878, KCNB2, TMEM81, DHX9, SOCS7, RPSA, DBIL5P, ERCC6L, ZNF324, MEX3D, FKBPL, PLK2, UNC5A, RP11-496I2.5, RP11-1035H13.3, IMPDH2, GCC1, SLC39A6, YRDC, H2AZ2, WDHD1, POLR1F, SMG8, MATCAP2, EIF4B,
ZNF670, HSP90AA6P, CBARP, FBXO33, MED26, IFNWP2, RIMBP3C, ZNF92, ZNF317, EID2, CCSAP, RSL24D1, CDC25A, VARS2, ZNF146, EEF1GP1, TXNRD3, ATP6V1E2, NUTM2F, DDX21, CCNT1, PPIAP9, NUP133, S100A5, OVGP1,
RPS3A, RPLP0, DAGLB, EIF2S1, HSPD1P10, PRPF4, SDE2, ZNF79, FANCM, KCNT1, METAP2, GATC, PRX, EEF1A1P4, RPL5, RPL17P22, INTS2, KDM1A, CCT2, POLR1B, TMEM38B, RPS10, MCM2, PLLP, UQCC4,
MRM2, WIPI2, PLD6, RPL12, NSMCE3, POLR2B, PHF13, STOX1, ABCE1, ZNF286A, SPATA31H1, TYW1, ABCF2, IFITM10, TRMT61B, SOX8, DBF4, KLHL11, PPP4R2, GTF2IP5, DDN, HSPA4, AD000091.3, EIF4BP7, RP11-355O1.7,
CCT6A, EEF1A1P9, EEF1G, ZFP1, HOMER1, IRX2, DBR1, IL27RA, POLR2C, ZBTB46, ZNF204P, RPS2, LSG1, SLC7A5P1, ILF2, DLGAP5, ZNF35, CBFB, RBBP5, C4orf46, RP11-342M1.7, SNIP1, NCAPG2, COPRS, CCDC187,
ATF4P4, CDCA2, PIP5K1A, MSH2, RP11-342M1.6, B3GNT4, NOC3L, RGS9BP, CDK5R1, PSMC1, GUCY2D, NPM3, ZNF581, ZBTB6, PTPRU, ARID3C, NUTM2E, RP11-667F9.1, KLK7, ZNF367, MOAP1, RPL24, EIF3D, CFAP161, DUSP4,
ELAC2, MSX2, SLC3A2, HASPIN, TCEA1P4, EML5, KATNA1, PHKA1, VRK1, ZSCAN12P1, TNPO3, GPER1, DDX28, RPS6, RPS7P4, RPS24, HEXIM2, CCT4, PFKM, RLIM, AC000095.9, ADO, DPY19L1P2, TMEM38A, UBE2SP2,
USP1, TRMT5, DDX50, PPAT, SMARCA5, RPL36AP15, PGAM5, DUSP9, MINAR1, EIF3E, CNTF, RPS15A, MRM3, ATG16L1, RPL7A, ALKBH8, ZNRF3, PDCD7, IRF2BP1, HNRNPCP1, BTG3, LRRC8E, TFAM, CCNB1IP1, RPSAP47,
GNPDA1, EEF1B2, RPS4X, PPA1, TOMM20, PSMC6, BAG4, TRIM37, PSD2, DLX2, AHSA1, NUP50, BAG5, SRSF1, FOXD4, TEX10, RNF187, THAP11, RP11-573D15.1, NUP58, CDCA4, SUPT16H, UNG, QSOX2, EEF1A1P1,
EZH2, ZNF410, TYW1B, ARL13B, CRKL, RPL7, RPS27A, CCDC138, PMS2CL, TIMM44, ALKBH5, RPL32, ETF1, MPP3, EIF3I, SAPCD2, POLG2, H2BC12L, THAP12, SLC18B1, PACC1, TRAP1, RPS12, ZIC5, RRP1B
